Human rhinovirus A25 2A
Homo sapiens, Enrichr library Virus-Host PPI P-HIPSTer 2020

Set type: human proteins that interact, or are predicted to interact, with a virus or viral protein
Resource: http://phipster.org/

Genes (12):
- ARHGEF4 (Rho guanine nucleotide exchange factor 4)
- GRB2 (growth factor receptor bound protein 2)
- SFN (stratifin)
- SRC (SRC proto-oncogene, non-receptor tyrosine kinase)
- STAT1 (signal transducer and activator of transcription 1)
- STAT3 (signal transducer and activator of transcription 3)
- YWHAB (tyrosine 3-monooxygenase/tryptophan 5-monooxygenase activation protein beta)
- YWHAE (tyrosine 3-monooxygenase/tryptophan 5-monooxygenase activation protein epsilon)
- YWHAG (tyrosine 3-monooxygenase/tryptophan 5-monooxygenase activation protein gamma)
- YWHAH (tyrosine 3-monooxygenase/tryptophan 5-monooxygenase activation protein eta)
- YWHAQ (tyrosine 3-monooxygenase/tryptophan 5-monooxygenase activation protein theta)
- YWHAZ (tyrosine 3-monooxygenase/tryptophan 5-monooxygenase activation protein zeta)
